Organism: Xenopus laevis
Source: Gene Ontology annotations
Aspect: biological process
Evidence codes: IEA electronic annotation

Genes annotated directly (1):
- nr1h4.L (nuclear receptor subfamily 1 group H member 4 L homeolog): acts upstream of or within, IEA

Further genes annotated to more specific terms (1):
ldah.L

GO term: triglyceride homeostasis
Any process involved in the maintenance of an internal steady state of triglyceride within an organism or cell.
Identifier: GO:0070328
Synonyms: triacylglycerol homeostasis
Parent terms: is a acylglycerol homeostasis
Child terms with annotated genes: intracellular triglyceride homeostasis (1)
